Organism: Bos taurus
Source: Gene Ontology annotations
Aspect: molecular function
Evidence codes: IEA electronic annotation; ISS sequence or structural similarity

Genes annotated directly (2):
- NME1 (non-metastatic cells 1, protein (NM23A) expressed in): enables, ISS; IEA
- PANK3 (pantothenate kinase 3): enables, ISS

GO term: acetyl-CoA binding
Binding to acetyl-CoA, an acyl-CoA having acetyl as its S-acetyl component.
Identifier: GO:1905502
Synonyms: acetyl-coenzyme A binding
Parent terms: is a acyl-CoA binding
